Disease: POLR1C-related disorder
Species: Homo sapiens
Database: GenCC gene-disease validity submissions
Identifier: MONDO:0700278

Genes (1):
- POLR1C (RNA polymerase I and III subunit C): definitive (autosomal recessive, ClinGen) PMID:21131976 PMID:26151409
